# 502 min post first-cleavage Ce

Organism: Caenorhabditis elegans
Source: WormBase development annotations

The time period encompassing the 502nd minute post first cleavage at 20 Centigrade with respect to Sulston's lineage tree.

Genes expressed at this stage: WBPaper00040986 (56):
- alr-1 (Homeobox ARX homolog alr-1)
- ama-1 (DNA-directed RNA polymerase II subunit RPB1)
- attf-4 (AT hook-containing protein attf-4)
- C25D7.10 (TPT domain-containing protein)
- C50F7.5 (Basic proline-rich protein)
- cdc-5L (Cell division cycle 5-like protein)
- ceh-16 (Homeobox protein engrailed-like ceh-16)
- ceh-21 (Homeobox protein ceh-21)
- ceh-41 (Homeobox domain-containing protein)
- ceh-43 (Homeobox domain-containing protein;Homeobox protein ceh-43)
- ceh-6 (Homeobox protein ceh-6)
- cep-1 (Transcription factor cep-1)
- cnd-1 (Neurogenic differentiation factor 1)
- dhhc-10 (Palmitoyltransferase)
- die-1 (C2H2-type domain-containing protein)
- dsl-1 (Delta-like protein dsl-1)
- egl-27 (Egg-laying defective protein 27;GATA-type domain-containing protein)
- egl-5 (Homeobox protein egl-5)
- elt-1 (GATA-type domain-containing protein;Transcription factor elt-1)
- elt-6 (Transcription factor elt-6)
- eor-1 (C2H2-type domain-containing protein;Zinc finger protein)
- F21D5.9 (C2H2-type domain-containing protein)
- fkh-4 (Forkhead box protein fkh-4)
- gadr-1 (pseudo)
- ges-1 (Gut esterase 1)
- glp-1 (glp-1/Notch intracellular domain)
- lin-26 (Transcription factor lin-26)
- lin-39 (Homeobox protein lin-39)
- lsy-27 (Zinc finger protein lsy-27)
- mab-5 (Homeobox protein mab-5)
- madf-10 (MADF domain-containing protein)
- mnm-2 (Zinc finger protein mnm-2)
- moe-3 (CCCH-type zinc finger protein moe-3)
- myrf-2 (Myelin regulatory factor homolog 2, N-terminal)
- nfyb-1 (Nuclear transcription factor Y subunit nfyb-1)
- nhr-171 (Nuclear receptor domain-containing protein)
- nhr-23 (Nuclear hormone receptor family member nhr-23)
- nhr-25 (Nuclear hormone receptor family member nhr-25)
- nhr-49 (NR LBD domain-containing protein;Nuclear hormone receptor family member nhr-49)
- nhr-68 (NR LBD domain-containing protein;Nuclear hormone receptor family member nhr-68)
- nhr-69 (Nuclear hormone receptor family member nhr-69)
- pal-1 (Homeobox protein pal-1)
- pgp-3 (Multidrug resistance protein pgp-3)
- pha-4 (Defective pharyngeal development protein 4)
- R144.3 (C2H2-type domain-containing protein)
- rad-54.L2 (Helicase ARIP4;Helicase ATP-binding domain-containing protein)
- rbm-26 (C3H1-type domain-containing protein;RRM domain-containing protein)
- saeg-2 (Suppressor of activated egl-4 protein 2)
- sdz-28 (BTB domain-containing protein)
- sup-37 (C2H2-type domain-containing protein)
- swsn-7 (ARID domain-containing protein;SWI/SNF chromatin remodeling complex subunit swsn-7)
- tbx-8 (T-box transcription factor tbx-8)
- tps-2 (Alpha,alpha-trehalose-phosphate synthase;Trehalose-6-phosphate phosphatase C-terminal domain-containing protein)
- ttx-3 (LIM/homeobox protein ttx-3)
- unc-130 (Forkhead box protein unc-130)
- zip-8 (bZIP transcription factor 8)

Identifier: WBls:0000613
Parent terms: is a occurrent; is a C. elegans life stage occurring during 2-fold embryo; part of 2-fold embryo Ce
